# cerebellar hemisphere

Organism: Mus musculus (genes given as human orthologs)
Source: Harmonizome dataset Allen Brain Atlas Adult Mouse Brain Tissue Gene Expression Profiles
Set type: tissue
Association: gene-tissue associations by differential expression of gene across tissues
Measurement: gene expression by in situ hybridization

A paired regions of the cerebellum that lie outside and lateral to the central vermis[MP]. The cerebellum consists of three parts, a median and two lateral, which are continuous with each other, and are substantially the same in structure. The median portion is constricted, and is called the vermis, from its annulated appearance which it owes to the transverse ridges and furrows upon it; the lateral expanded portions are named the hemispheres. The lateral hemisphere is considered the portion of the cerebellum to develop most recently. [WP,unvetted]. (Uber Anatomy Ontology, UBERON_0002245)

High expression (1313):
ATXN7L1 FNDC10 CD6 GALR3 AMELY IGLON5 KCNK10 TATDN2 TBL1X SNAI2 H1-0 CD37 CD300A GFM2 PAGR1 SP7 LNX2 SRGAP2 TMEM174 SPHK2 ELAVL3 RPS6KA1 FABP2 POLR3GL STAP2
TCOF1 NUMB CXXC5 GDNF ST8SIA6 GPR137C TEX13A MYOG TMEM91 NFIA SIK2 FOXP3 ZNF710 ARHGAP33 FGF14 PLCH2 SEC14L2 WSCD2 FCGR1A HECTD4 MYBPC3 TMEM132A ZNF717 INSM1 FKBP5
ZNF219 COMMD7 PLA2G2F RBM20 ALG3 RUNDC3B NHERF1 MMP25 ANXA6 PRX SLC9A5 ISX SNAI1 STK10 RASAL3 FUNDC2 NFATC4 ZBTB46 BHLHA9 LURAP1 ASPH PARP6 INPP5B FERRY3 MYADM
GFY MESP2 PPP1R10 SH2D1B PDX1 POU5F1 SMARCD2 NFE2 RGL3 RNF43 MYOD1 ZMIZ1 ARFGAP1 ZIC2 CCDC33 CA4 MNAT1 SKI TMEM177 VMAC PELP1 LRRC32 RPGRIP1 SPATA31G1 DNAJC12
TCF20 NFIC SYBU ANKRD53 RAI2 RAPGEF4 AVEN PHACTR3 MORC2 PYCR1 NCKAP5 PLA2G2E PCDHGA8 PIM1 WRAP53 KY GPRC5C A4GNT PTPRB GID8 XYLB ST8SIA2 AHR DRC5 SUSD6
DCTN1 CREB3L4 SLC16A11 BANF1 TMEM154 CRTC1 ECE1 PATL1 CDK5R2 MTUS1 LALBA HOXC13 PEX10 SLC25A16 CCNI GIT2 ZNF687 UNK PLA2G5 TPST2 SLC7A8 PRR29 EXPH5 TMC8 DGKK
PROKR1 MAN2A2 AMER3 NKAIN1 CRTC2 TAF1C PWWP2A CRTAM ODF2 MPP7 TIGD5 SUZ12 RAB21 PCDHGA5 TMEM145 SMARCD1 ITFG2 PLEKHG6 SYT12 MAX PIWIL1 SOX30 VPS9D1 PLAG1 CARD6
SIX2 CIRSR PNPLA3 PSORS1C2 CHERP DIDO1 PPP1R15B DVL2 THOC2 PHF8 MID1IP1 ANKRD52 SIKE1 ACKR1 ZNF12 CBLB NOBOX MARCHF4 KAT6A UBL7 IL2RB PSEN2 ST3GAL2 CNKSR3 FRS2
CDH15 TBX10 SSH2 RSPH6A SMG1 DNM3 CELF4 UBN2 ASRGL1 HELZ FOXH1 WNT3 CCNT2 TOR3A CLEC16A PCDHGC3 JMJD1C CBLN3 AMBRA1 ITCH CHD7 NBR1 SOWAHB KCNC1 AKT2
OR51B6 TMC5 TREH PPP6R2 LRRTM3 MTCH2 DELE1 PSCA POLR1B RPP25L CNOT3 TIPE2 CPSF7 MYL1 PCDHGB4 STK17B SAMD8 APEX2 ATN1 PSPC1 ALS2 WNK2 PTPN21 GALNT13 COA5
DUSP5 ERC1 FOXA2 COL18A1 TAS2R14 DGKD SHPRH TMEM266 ADCK2 PCED1A PTPRR ARL11 OTOG GPR33 TBC1D22B DOT1L ARHGAP26 AIG1 STX1B CHD8 ZBTB44 PRDM16 ADAM11 SMOX AIFM3
ETV1 ZNF583 IBTK PCGF2 HOXD1 DPF3 NEUROD2 NAV2 STMN2 SNRK TSPAN9 GOPC TMEM89 PMM2 CCND1 XKR7 PLA2G4D GAL3ST3 SETD2 CDC42EP1 TNC ISY1-RAB43 GLIPR1L2 LIN7A DMRTC2
NAA30 WDR36 TRIM3 TAF7L SOX14 ENDOV TFAP2B CDC42EP4 ETV4 SRI C6orf136 ZHX3 MED12 HIF3A SAP130 GNG13 PBX2 HOXB9 KCNT1 FAM117A RALY INPP5E PRAG1 CDCA5 ARK2N
PEPD HOXC5 PTPN22 ACSBG1 PCDHGA7 PLXDC1 WDR82 SMC6 PPM1B CMKLR1 FGF7 BRD10 POU2AF2 HEPACAM TTLL5 TMEM230 PLPP6 ROBO3 ZNF641 KHNYN GRID2 HERPUD2 VSIG4 ARFRP1 MEGF10
PALM ZNF322 SYNE1 IL16 SOS1 ELOVL4 CAMKK2 ZNF282 MTSS1 VPS37D SERTAD2 C19orf67 ROR2 RGMA SLC9A3 BTG1 RRP1B SLC35C1 RPRD2 RAB43 CBLN1 RAD9A LATS2 GRIN2C CHN2
PCP2 PIK3R3 SLC25A19 NDUFB7 TEP1 LGI4 PITPNM1 NEUROD1 GPR63 PLEKHD1 FMOD BDKRB1 GATA4 SRRT ZFP82 CEP72 EFHB MMP24 GSAP SYNDIG1 CABP5 VPS13B GOLGA7B MPIG6B PAXBP1
ATP2A3 E2F3 PIEZO1 PRKX PCDHGA4 HEATR5B CDK16 ANKRD42 FNBP1 BRMS1 ANKRD40 CNOT4 MPZL1 SERPINB9 PCDHGB6 E2F7 BOC SLC1A6 HIPK1 BRD2 MPP3 KIRREL3 FOXD3 CDIN1 HHEX
GSKIP FGD3 TRIL CDH18 ASIC1 UNC119B RPRD1B TNFRSF13B STK32B TJP2 SEBOX GDPD1 TMEM41A PRPF38B KATNB1 RIMS2 TRMO SHANK3 LHPP IGF2BP2 EEF1AKMT1 GPBAR1 FKRP NUMA1 ZNF846
CYBB KIF13B DUSP9 FZD7 SRCAP ABL1 IQGAP3 FAM167A FSD2 PTPRM INPP4A SPRY3 XAB2 HEY2 TEX261 POGK TIMP4 MIA3 ZNF608 ZFP36L1 LOC100507656 SPHKAP ARHGAP31 METAP2 SLC4A4
CEP76 P2RY13 ECM2 RNF182 CEP295NL MS4A1 FOSL1 KLF4 HDAC8 SLC35D4 BRPF1 SPRY4 ABLIM1 ALOX5AP VGLL3 KCNJ9 SAXO5 GOLGA1 GRM4 GAREM2 UBASH3B TRIM29 SLC20A2 CELSR1 CABLES1
OPN3 GCM1 ADAMTS12 KCTD12 SELENON CYP4A22 STRC ARAP1 SEPTIN2 EXOC3L2 TBX4 PCSK6 CNR1 VASN HOPX RIMS1 TMEM109 LHX1 TFF1 PLEKHO2 PIGS UPK2 APPL2 TRIOBP CCL3L3
FOXN4 TNFSF12 HIPK2 TUSC2 GRIK2 EMC10 CYTH3 POU2F1 KIT RDH11 SLC41A3 RCOR2 EHD2 FSHR PTPRZ1 MUC6 GDF10 PDE5A GSTM2 FXN P2RY6 TMEM243 CD200R1L IL25 KLHL3
LIMD2 PCBP4 DAO CNTFR CCDC171 VPS33A THEM4 EMC7 RASA3 LMNB2 DZIP3 VPS36 PCCB GABRA6 FAM107B KITLG IMPDH1 SYVN1 ANAPC11 RAD21 SDF2L1 KRTAP13-2 ZDHHC14 PLCB3 WASF2
FAM107A TMEM225 SFXN5 PHACTR4 CUL3 STXBP5L ARHGAP5 HEG1 CDKN1B SNRNP200 RNF19B PCGF1 BCAR1 THRAP3 MYADML2 TRPC3 NABP2 WWC2 GPR142 RUNX1T1 NLRP10 ZRANB1 HOMER3 SPATC1 CALB2
CASQ2 SLC66A2 PI16 CALHM2 ITPRIPL2 GSTM5 HBEGF PHLDB1 RELN STRN3 IRF2BP1 ADAMTS4 MST1R ZP1 CCPG1 GALE KLF3 CDC42BPA CTBP2 PTCHD4 HNRNPM PTPN9 PSD2 CORO2B KHSRP
GJA5 SNED1 TOLLIP TKFC RETREG3 TTC28 PAPPA2 USP36 FOXP4 ATF5 RTEL1 TIE1 AADACL4 CDH22 KNDC1 PPP2R5B LAMTOR1 LCAT METRN ADGRF2P MLLT6 MPEG1 NT5M MALT1 LYAR
NREP CCNK PPM1D STOM TMEM59L INSM2 RHOD CNIH4 TKT WIPI1 DIPK2A TLX3 NPPC HEYL PTGIR TGIF2 SLC22A4 PCDHAC2 HPS4 SLC12A3 IRF5 NAT8B SDR9C7 DMRTB1 RBFA
PDP2 SLC36A3 NXPH3 GPC6 WASF3 SFTPA1 NMNAT1 WIZ FAR2 SMARCC2 KDM5C LGR4 TREML1 PEX13 PRKG1 DVL3 GLDC MLPH SMC3 B3GALNT2 PAN2 GATAD2A PGGT1B CILK1 PHF3
POLR3K B3GNT5 PPDPF CADM3 SH2B1 ACOT2 NOL10 CFL1 EDNRB MTCL1 LXN DNAL4 RHBDL3 DAP TMEM37 CEP126 C15orf61 HOXD3 ICMT SCNM1 POLE4 THAP12 DUSP10 ATXN7 PTAR1
TAFA3 PHC2 ATL2 KCNIP4 CNBP EPB41L1 CYP2C8 PAX6 POP4 CKAP4 ZNF445 H4C16 RBMX ABRAXAS1 ECHDC1 NUP107 TTLL4 UCMA ZCCHC8 NEURL1 CATSPER1 TSPAN11 PXK KANK2 AFF1
ZNF473 ROBO4 ZIC1 CASR C1orf21 CERK HPCAL1 ZHX2 PROK2 SON TM6SF1 CD28 ASTN2 CIZ1 CDK5RAP2 ATP6V0D2 DGKZ POU4F2 DAB1 SAXO2 FOXO3 SNRNP40 ETS1 TMEM120A INSIG2
HTRA1 GABPB2 GIPC2 ROMO1 LRIG1 EBF1 TMEM108 PAQR6 LPAR2 SCYL2 MROH9 ZC3H4 ZC3H12A KCTD2 PITPNM3 KCNA10 SHPK KIF13A CYP4F12 USP28 CXCR1 MTG2 PRRG1 SH3GL2 SPATA3
ATP2B3 SH3GL1 ABCG1 C12orf42 SLC6A17 PAX2 DPP6 CHRND PCDHGA1 HK2 SLC25A18 NUMBL MYBPC1 ZNF521 TMEM100 PKP3 SYNE2 TP53I11 APH1B NTN1 STAC SESTD1 SH2D4B YKT6 KRT84
PPP1R17 COX6B2 PUM2 LEMD2 SLC1A3 FOXK2 XCR1 UNC13D CCDC92 YPEL2 CA7 XKR5 CBLL1 MCC TTPA SEPTIN3 PHF10 OLR1 NEK2 NFIX PRM3 CREG1 KCNK4 DDX31 PPP6R1
RUBCN UPK1A RAB4A PREX2 LMX1A IWS1 GLI1 CCR8 SVIL CRHR1 BCL6 XRCC1 RFX4 MLEC CLCN1 ZNF488 IFFO1 TMEM151B SSC5D TXLNB KLHL30 CXCL14 NFE2L3 CTDSP1 CHST4
PTGIS LY6G6C PPFIA1 COL27A1 USP24 MRPS25 RO60 ITGB1BP1 CCL13 KCNN3 PODNL1 HIC1 SOX6 TMEM47 HES3 ARHGEF37 RIMS3 PDHX FGF1 HEY1 COA4 RGS3 NUP188 RAB5B MICALL1
PFKFB4 MNT SDC3 VWA5B1 A2M RMDN3 RPH3A ZNF316 KRT27 HSD11B1 GAPT PES1 MAMDC2 EN2 CAPN15 NWD1 ZDHHC6 NR1I2 PIWIL4 NRTN PRDM14 SP6 CIB4 SLC6A1 KCNK13
LGR6 DNASE2B FANCG TBX3 CALHM6 C8orf76 GCM2 PPP1R18 TTLL3 SEC61A1 PLA2G4E HTR5A RHOJ PLXNB2 GPR132 RXYLT1 TSLIG3A ADPRHL1 PCDHGA9 MYO10 TBCCD1 OTUD7B GPAM TERT ARRB1
SVEP1 LRCH1 ERRFI1 EPN3 DHTKD1 LDB1 PLA2G7 UBE2L3 RAMP2 STK36 C9orf78 ZNF865 ZC3H12B THOC7 SLCO4A1 ZNF202 SMC1B RBM8A GPR37L1 PRSS57 RPS6KB2 NYAP2 CA5B AP1AR TEX2
LFNG MDK LRP8 CNPPD1 CNTN6 NPAS3 PDCL NOTCH1 ANKDD1B PCDHGB7 GM2A SACK1A RMND5A LIMD1 OR1N2 DEGS1 EPHA2 MS4A13 CCDC137 RGS8 ARHGEF26 RBM39 TESC CBFA2T3 KCNIP1
PLCB4 VAMP7 IFTAP THAP11 PIGK GTF2H4 ARHGEF19 SUN1 ARHGDIB PRUNE2 ST6GALNAC4 KCNA6 CSE1L MPV17L2 SLC35D1 PTPRC DENND4C ZNF317 VIM MUTYH TRIR SH3BP1 C20orf173 HTR1B FOXF2
PXN NCK1 GOLPH3 KLF5 INTS11 SPACA9 AGFG2 EVA1C LRCH4 ARAP3 CTRB2 QRFP SP110 PDE9A RAB10 ESAM SNAPC4 STRIP2 RAPGEFL1 LAPTM4B CPM BLK MSN SIL1 PIP5K1C
ZFPM2 STAG1 AGBL5 FAM78B PTPN2 PCDHGB2 HOXA3 GTF3C4 MAZ CD248 RCAN3 SCNN1B JARID2 MFSD11 TBC1D7 RFTN2 RHBDF1 LRRFIP1 HYLS1 ATP1B2 JUP MAP7D1 HCFC1R1 SOBP SMIM24
BIRC2 SFXN4 ABHD3 RLIG1 COX11 LHX5 MYORG ORAI3 DEPDC5 ZWILCH SHISA6 SERINC2 STK35 CCDC63 ARMH4 SPATA21 SAPCD2 POMC SLC13A4 PAG1 DIRAS2 IZUMO1R IL13 CWF19L2 ANKLE2
DUS3L LRRC20 GRIA4 PREX1 HMX2 LUZP2 MAPKAPK2 ANTXRL UBTF RNF181 G6PD RNH1 TSPAN15 GLDN MRPL17 LCP1 LINGO3 DHRS3 OR51E1 GPR180 RORA RAB3D ARHGAP20 ATP4B ZC3H18
KDM7A PLTP MINDY2 XKR8 ZBTB22 SRL TRAF3IP3 BTBD3 DTX1 ALPK2 NUP62 ZNF598 LRRC18 DOCK9 SPSB1 MRTFB TMT1B IFNGR2 SCRN1 TLE3 STYK1 MEGF11 TNS3 PRSS33 KDM6A
CRKL ICOS TNFRSF1A SLCO5A1 SAMD14 THSD7A ARHGAP21 SPOP SCN2B HCN4 STK11 NTM APAF1 GATA5 SH3RF2 HOXD12 KIF16B BOLA3 YIF1B TCF4 HERC3 CADPS2 GTF2H2 COL5A1 PSIP1
TEAD1 POLR2E CITED2 DPY19L3 CCDC28B RPSA MFAP3L DIPK1B P2RX4 TAX1BP3 SHISA2 SLC6A6 MIDN JPH4 CAMK2B DYNLRB2 SOS2 TMEM86A SRRM4 ZNF775 INPP1 LYPLA2 GIPR RCVRN SGCG
TXNDC15 C8A SELENOS SPATA46 LSMEM1 GDF2 BUD13 ITGA6 DDX46 WHRN ADAMTSL1 ZCCHC4 ZBTB4 SCNN1A PON3 SLC25A42 LPAR4 ANO9 TXNL4B PIK3R6 RTTN BRF1 CIMIP2B RASGRP4 DEF8
CCDC9 MRPL55 VAX2 LDLRAD3 PPP1R16B KRT39 CHML BNIP5 MORC4 RYK KRT40 ITGA3 KRT4 RYR1 PLEKHO1 GNAQ CNPY1 CGRRF1 BARHL2 ACER1 AQP4 FIZ1 HBP1 DHX33 CSDC2
TOMM40L JAGN1 TSPAN31 TLNRD1 INPP5A LPCAT3 DHRS4 MEX3A SUMO2 MRC2 CERCAM PHTF2 MEN1 DBI MEF2D ASB2 IER3IP1 APOL2 HK3 ASGR1 MRPL9 TPCN1 RICTOR ZFAND4 PPP2R2C
OXGR1 MAPKAPK3 CTHRC1 NUP153 TRAPPC6A GPD1 FZD1 JRKL CXCR5 KBTBD11 HS3ST1 LGR5 TMEM150B GUCA1B HSF1 GRM1 MLLT1 TST RAB20 MRGPRF CLDND1 MON1B TPK1 REC8 USP49
CXCR3 RTL4 EXOC6B KMT2C CLDN5 PLCZ1 ARAP2 LRRC39 PC GMIP TUBGCP4 AUTS2 RNF25

Low expression (304):
TSHR, KCNJ2, ZNF394, PNOC, SNAPC2, SLC5A12, TLR2, GPR55, DCLRE1C, MEOX2, AGR2, NEIL2, HAUS6, OR7C1, SNX8, OPRM1, ESR1, FSTL5, MYOT, MTAP, CCR6, PTGS1, SLF1, NR2E1, NCAPG2,
DNAJB9, CWH43, FZD6, AMHR2, RNASE9, DEDD, OR13C8, VN1R4, NKAPD1, CHIC2, IGBP1, OR4K5, GC, SLC35F2, SLC22A24, EHF, CFAP20DC, CNIH3, GK2, RPL27A, MAK, CHSY3, IFT74, DSG4, SRD5A1,
TMTC4, MKRN2OS, KCNG2, FCRL5, ZBTB1, TAPBPL, CHRNA2, GPR82, PRPS1L1, DUSP19, ZNF226, ZSCAN21, TSEN34, COX15, MB, NRP1, PYGL, LMLN, MVK, SLC39A11, ZMYND15, KEAP1, SMURF1, PPIA, GMPR,
TRAK2, TP53, SLC17A8, FAM171B, REG4, NTPCR, CA3, RHAG, ADSS2, RMDN1, PTPRN, GABRA2, TNFRSF14, MSL3, ICA1L, SHOC2, MOSPD3, UBE2N, RPS16, SNCA, TRERF1, ZNF773, TBC1D14, COX19, LCT,
ATG5, FAM3C, PDGFC, THBS3, TNFAIP6, LENG9, TCEAL6, GPRASP3, ZNF511, CDK9, AFAP1L1, SLAMF1, LRRC7, BPIFB6, SPAG11B, MAP1S, MYCBP2, CNTN5, CPNE4, ZNF407, CACNB3, GALNS, SLC22A17, EFNA4, STXBP6,
TPPP, ZSWIM6, GALNTL6, STRA13, SIGIRR, PSMA7, TAC3, CPXM1, BUB1B, FZD10, BCL3, DYNLL1, GJB3, AMOTL1, NFKB2, FCHO2, RPS23, MAPK8IP3, NETO1, LY6H, WDR6, CAPN7, BTRC, CERS5, ANKRA2,
VCL, MOB1A, ASB7, WDR35, DMTN, MTNAP1, IPO4, ZNF250, ARF5, SNAPC1, SFT2D1, TMEM179, MAN2B1, TP53BP1, PTPN11, CACNA2D1, GTPBP4, PLEKHA3, ARHGAP27, TCTN3, THAP4, PLD3, CACNA1B, HMX1, CEP170,
GPER1, SEC61A2, HSPH1, NME5, NOD1, ABCD1, MYL4, RGS4, CHRNA7, PRMT1, NSUN3, MARCKSL1, ERH, PGRMC1, RPL8, KIAA0753, MED11, CPA4, HOXA2, CCNC, EIF3D, FGF4, CRTAC1, ERLIN1, WT1,
PAM, FDPS, LTA4H, CARTPT, BPIFB3, OBI1, HMGB4, BNIP3L, MATK, COL24A1, CCDC124, LSS, IRF8, TMEM150A, NECAB2, TUBB2A, ANKRD61, ANKRD11, POT1, TRO, PPP6C, C1S, AP2M1, HACD2, IL1RN,
CBX5, TCEAL9, CAPN6, DDHD1, TDRD7, ANGPTL3, MEIG1, PNLIP, FHL5, IGDCC3, SOX11, CD200, PCDH11X, RPL23, NR2C1, ZDBF2, TOX3, SLC6A7, ACRBP, GYS2, USP11, LRP3, EVL, ZNF689, CLEC7A,
PTP4A2, CEACAM20, APC, FTO, GAN, DRD5, CENPM, SEMA3C, DKK3, OSCP1, PDE1A, NOL6, SACK1B, UCHL1, ADH5, BMPR2, CERS3, RESP18, LRRC15, SPACA3, LMNA, NUP205, XPNPEP2, PRKACB, PDLIM7,
CEBPA, GDPD3, ATF7, INSYN2A, ATP6V1H, ACTB, RDX, AVPR1A, FOXA3, CPNE6, CPSF2, S100A10, ROBO1, PJA1, ANKRD10, TTC27, SNCAIP, DPYSL2, SNTG1, ALG5, METTL27, CAPZA3, GTF2H3, GPX3, KLHL36,
IDS, TNF, RALYL, TRIM21
